# nasal mucosa

Organism: Homo sapiens
Source: Harmonizome dataset TISSUES Curated Tissue Protein Expression Evidence Scores
Set type: tissue
Association: protein-tissue associations by integrating evidence from manual literature curation
Measurement: association by literature curation

The mucosa, or mucous membrane, is a type of tissue that lines the nasal cavity. Mucous membranes are usually moist tissues that are bathed by secretions such as in the nose. (BRENDA Tissue and Enzyme Source Ontology, BTO_0000912)

Genes (16):
DNAH1, DNAH11, DNAH8, LCN1, BPIFB1, DNAH3, UGT2A1, DNAH7, DNAH6, SCNN1D, DNAH10, ZBTB14, SCNN1A, S100A12, RPL37A, DNAH9
